Organism: Homo sapiens
Source: Enrichr library Jensen TISSUES
Set type: genes or proteins expressed in a tissue or cell type
Resource: http://tissues.jensenlab.org/

Genes (141):
- AMBN (ameloblastin)
- TGFB3 (transforming growth factor beta 3)
- TNF (tumor necrosis factor)
- NPY (neuropeptide Y)
- BMP7 (bone morphogenetic protein 7)
- AMER1 (APC membrane recruitment protein 1)
- EDN1 (endothelin 1)
- BMP4 (bone morphogenetic protein 4)
- NELL1 (neural EGFL like 1)
- BARX1 (BARX homeobox 1)
- FUS (FUS DNA/RNA binding protein)
- TWIST1 (twist family bHLH transcription factor 1)
- SATB2 (SATB homeobox 2)
- SIX1 (SIX homeobox 1)
- OMD (osteomodulin)
- FOS (Fos proto-oncogene, AP-1 transcription factor subunit)
- FGFR2 (fibroblast growth factor receptor 2)
- ACP5 (acid phosphatase 5, tartrate resistant)
- BRD4 (bromodomain containing 4)
- FGF8 (fibroblast growth factor 8)
- MMP13 (matrix metallopeptidase 13)
- ALPL (alkaline phosphatase, biomineralization associated)
- IGF1 (insulin like growth factor 1)
- HAND2 (heart and neural crest derivatives expressed 2)
- MEPE (matrix extracellular phosphoglycoprotein)
- DLX6 (distal-less homeobox 6)
- CRP (C-reactive protein)
- IL1B (interleukin 1 beta)
- MMP9 (matrix metallopeptidase 9)
- PAX9 (paired box 9)
- IHH (Indian hedgehog signaling molecule)
- FGF2 (fibroblast growth factor 2)
- BGLAP (bone gamma-carboxyglutamate protein)
- FGFR1 (fibroblast growth factor receptor 1)
- TBX22 (T-box transcription factor 22)
- BGN (biglycan)
- B4GALT5 (beta-1,4-galactosyltransferase 5)
- RPSA (ribosomal protein SA)
- PTH (parathyroid hormone)
- ACAN (aggrecan)
- PTH1R (parathyroid hormone 1 receptor)
- SMUG1 (single-strand-selective monofunctional uracil-DNA glycosylase 1)
- S100B (S100 calcium binding protein B)
- ALX4 (ALX homeobox 4)
- NUMB (NUMB endocytic adaptor protein)
- COL2A1 (collagen type II alpha 1 chain)
- FGF3 (fibroblast growth factor 3)
- HOXB1 (homeobox B1)
- NT5C3A (5'-nucleotidase, cytosolic IIIA)
- SHH (sonic hedgehog signaling molecule)
- PAX1 (paired box 1)
- DLX3 (distal-less homeobox 3)
- BMP2 (bone morphogenetic protein 2)
- CHN1 (chimerin 1)
- TNFRSF11B (TNF receptor superfamily member 11b)
- NGF (nerve growth factor)
- TFF3 (trefoil factor 3)
- F2 (coagulation factor II, thrombin)
- CTNNB1 (catenin beta 1)
- CKAP2 (cytoskeleton associated protein 2)
- TNFRSF11A (TNF receptor superfamily member 11a)
- SOX9 (SRY-box transcription factor 9)
- CD68 (CD68 molecule)
- GDF5 (growth differentiation factor 5)
- NODAL (nodal growth differentiation factor)
- PGRMC1 (progesterone receptor membrane component 1)
- TGFB2 (transforming growth factor beta 2)
- POMC (proopiomelanocortin)
- SIX3 (SIX homeobox 3)
- WNT1 (Wnt family member 1)
- AMELX (amelogenin X-linked)
- MMP2 (matrix metallopeptidase 2)
- SNAI2 (snail family transcriptional repressor 2)
- AMELY (amelogenin Y-linked)
- TNC (tenascin C)
- NOTCH1 (notch receptor 1)
- IL6 (interleukin 6)
- SOST (sclerostin)
- SOX10 (SRY-box transcription factor 10)
- HEBP1 (heme binding protein 1)
- PTCH1 (patched 1)
- IBSP (integrin binding sialoprotein)
- PTGS2 (prostaglandin-endoperoxide synthase 2)
- MT-CYB (mitochondrially encoded cytochrome b)
- CALCR (calcitonin receptor)
- FGF9 (fibroblast growth factor 9)
- FOXD3 (forkhead box D3)
- NOG (noggin)
- LRP5 (LDL receptor related protein 5)
- INS (insulin)
- NF1 (neurofibromin 1)
- IL1A (interleukin 1 alpha)
- NFATC1 (nuclear factor of activated T cells 1)
- ENO2 (enolase 2)
- PAX3 (paired box 3)
- NF2 (NF2, moesin-ezrin-radixin like (MERLIN) tumor suppressor)
- COL1A1 (collagen type I alpha 1 chain)
- VEGFA (vascular endothelial growth factor A)
- SPARC (secreted protein acidic and cysteine rich)
- CEP70 (centrosomal protein 70)
- IGF2 (insulin like growth factor 2)
- TGFB1 (transforming growth factor beta 1)
- NANS (N-acetylneuraminate synthase)
- BMP3 (bone morphogenetic protein 3)
- PHEX (phosphate regulating endopeptidase X-linked)
- TCOF1 (treacle ribosome biogenesis factor 1)
- NKX3-2 (NK3 homeobox 2)
- RNF217-AS1 (RNF217 antisense RNA 1)
- TNFSF11 (TNF superfamily member 11)
- RHNO1 (RAD9-HUS1-RAD1 interacting nuclear orphan 1)
- MSX1 (msh homeobox 1)
- OGN (osteoglycin)
- SP7 (Sp7 transcription factor)
- CTSK (cathepsin K)
- HOXA2 (homeobox A2)
- MMP8 (matrix metallopeptidase 8)
- TP53 (tumor protein p53)
- BCS1L (BCS1 ubiquinol-cytochrome c reductase complex chaperone)
- RUNX2 (RUNX family transcription factor 2)
- FGF13 (fibroblast growth factor 13)
- DLX5 (distal-less homeobox 5)
- SPP1 (secreted phosphoprotein 1)
- VAULT
- PTHLH (parathyroid hormone like hormone)
- TAC1 (tachykinin precursor 1)
- GJB6 (gap junction protein beta 6)
- SDSL (serine dehydratase like)
- ALX3 (ALX homeobox 3)
- CD34 (CD34 molecule)
- MSX2 (msh homeobox 2)
- NPS (neuropeptide S)
- KANTR (KANTR integral membrane protein)
- FGFR3 (fibroblast growth factor receptor 3)
- FAM120A (family with sequence similarity 120 member A)
- GSN (gelsolin)
- KNG1 (kininogen 1)
- DLX2 (distal-less homeobox 2)
- DSPP (dentin sialophosphoprotein)
- CALCA (calcitonin related polypeptide alpha)
- MMD (monocyte to macrophage differentiation associated)
- SALL4 (spalt like transcription factor 4)

Gene list: Cranium
